GRHL1 (grainyhead like transcription factor 1)
Homo sapiens, ChEA3 tissue library, colon

Content: genes co-expressed with the factor in samples of this tissue

Co-expressed genes (300):
TTL KIF3A ALS2 ACTR3B TYRO3 GSTCD NPHP1 CEP97 NKAPD1 ZKSCAN5 MCM8 TPD52L1 LRRC8E DHX57 ESCO2 PAFAH1B2 KLHL7 FAM161A CPSF2 STEEP1 RPGRIP1L KCNJ11 MATCAP2 KLC3 CEP78
ZNF121 CEP76 USP37 ZNF620 CHAF1B DFFA SLC9A7 ZNF286A CCDC77 RCN2 RBM28 EIF4E FCF1 PDE12 MED17 HSPA4L DNAJC28 NEU3 DDX52 SLC35D4 GINS4 RPL3L ALDH7A1 ABRAXAS1 NEK2
CNOT7 FZD3 NFS1 DNAH3 DDX19A FAM151B GPR157 MTPAP DSTYK SHQ1 ZNF557 AC004381.6 VIRMA PIGH ATP8B3 SKA1 TMTC3 ZNF695 RTKN2 GTPBP10 IFT22 ELF5 DBT XRCC2 CFAP418
CLBA1 NUP43 STK3 PAXIP1 ZSCAN2 HOMER1 GINS3 SEC14L5 GAPVD1 AUNIP KIAA1549 SLC35E1 AMN1 SEMA4F ZNHIT3 POLR3A FUT1 DUXAP9 SENP2 TMEM106B STK31 RPL7L1 ULBP1 GPALPP1 SEH1L
ZNF74 CENPL SLC25A30 HACD3 RSPH14 ZC3H14 TMEM68 ZNF555 STKLD1 CCP110 WDR12 FER SAXO2 POTEI CDC14B PDZD7 RNFT2 CDH15 MYO16 METTL8 DIS3 WDR19 ZNF639 ZNF365 TRIM45
PARD6B KCNJ14 BCO2 TTPAL SRCIN1 ZNF714 KICS2 LRRC49 SLC29A4 LCA5L NUDCD2 MED28 PHAF1 ZFP42 MCFD2 CDIN1 CTD-2192J16.17 FAR2P1 SCD5 COA7 CFAP263 KIAA1958 ZNF385C LINC02210 ZNF37A
CNTNAP2 PRR11 AVL9 FOXRED2 ZNF430 ETFBKMT THUMPD1 AP1S3 USP49 METTL6 DNAL1 APELA WDR5B DNAI7 TRUB2 LGSN CALN1 SYT12 MORN4 RMND1 COA1 MRPL30 MRPS23 THEM4 KAT7
AACS SIM2 PLEKHD1 FANCM ADAMTS16 CREG2 FAM227A LMBR1 SLC4A1AP RAD9B ZNF621 LYRM7 C12orf60 OSBPL6 DNAJC18 ZNF114 ACSBG2 ZNF277 DDHD1 CCDC148 MFN1 ZNF286B IGFL4 RAD51D RPLP0P2
IFT81 IZUMO1 TRIM4 ZNF658B CTD-2568A17.1 LPIN1 DNAJC27 ZNF16 RP5-1063M23.3 METTL16 ZYG11A SLC16A10 FNTA GSTO2 A2ML1 DNTTIP2 CFAP92 CCNB1IP1 PKHD1 SRD5A1 RP11-465B22.3 GEMIN2 SCART1 ADAM17 LYRM4
PUS7L EPHX4 CFL1P1 ACBD7 SLC4A8 LRRC37A9P GTF2IRD1 CIMIP5 FBXW12 CRPPA TMEM120B CA6 UTP6 CYB5R5 MAP3K9 DHX8 ZNF431 TRAPPC6B SNRNP48 ZNF37BP ZNF674 POLN FBXW10 ITGB3BP WDR89
TBX4 ZNF616 FAM234B MPHOSPH9 CDC27 ACP7 SPTLC3 MISO1 RSRC1 PLEKHA1 EEF1AKMT3 SNIP1 IQANK1 ST8SIA5 ZNF780A CEP89 RFC1 PNPLA3 DNAH12 PDCD6IPP2 TMEM213 EFR3B ZNF280C MCF2L2 TBC1D7
RPS6KL1 ANKRD18B TNFRSF9 KNOP1 RP11-515E23.1 RGS9BP SOCS7 SRRD RAB21 DMC1 ANKRD20A19P GPR137C CTD-2206N4.4 DDHD2 CHEK1 ZNF200 CACNG8 KIAA2012 TMEM78 PXYLP1 DNAH6 CCDC144A PTCD2 ZNF425 AP002962.1
